Organism: Homo sapiens
Source: Enrichr library BioPlex 2017
Set type: proteins that physically interact with the named protein or belong to its complex
Resource: http://bioplex.hms.harvard.edu/

Genes (13):
FUT1, GALNT6, GDPD5, IL1R2, NDUFA13, NDUFA8, NDUFB11, NDUFS3, NDUFS6, NDUFS7, PRRT2, VAPB, YIPF3

Set: NDUFS4
